GO term: oligodendrocyte apoptotic process
Species: Mus musculus
Database: Gene Ontology annotations
Description: Any apoptotic process in an oligodendrocyte. Oligodendrocytes belong to a class of large neuroglial (macroglial) cells in the central nervous system, where they form the insulating myelin sheath of axons.
Identifier: GO:0097252
Parent terms: is a glial cell apoptotic process
Aspect: biological process
Evidence codes: IBA biological aspect of ancestor; IEA electronic annotation; IMP mutant phenotype; ISO sequence orthology; ISS sequence or structural similarity

Genes annotated directly (3):
- Enpp1 (ectonucleotide pyrophosphatase/phosphodiesterase 1): involved in, IMP (part of spinal cord development; part of central nervous system myelination; part of axon regeneration) PMID:21935678
- Trp53 (transformation related protein 53): involved in, ISS; IEA; ISO
- Tnfrsf21 (tumor necrosis factor receptor superfamily, member 21): involved in, IMP PMID:21725297; IBA
